Set: Dystonia 13
Species: Homo sapiens
Database: Enrichr library Rare Diseases GeneRIF ARCHS4 Predictions
Set type: genes associated with a disease
Resource: https://www.ncbi.nlm.nih.gov/gene/about-generif

Genes (200):
ABCA2, ABR, ADAM11, ADCY1, ADGRB2, ADGRL1, ADORA1, AGAP2, AK5, ANKRD24, APBB1, APLP1, ARHGEF25, ARHGEF4, ASPNAT, ATP1A3, ATP2B2, ATP2B3, ATP6V0A1, B3GAT1, BRSK1, BSN, CA11, CABP1, CADM3,
CALM1, CALM3, CALY, CAMK2A, CAMK2B, CAMK2N1, CAMKK2, CAMTA2, CASKIN1, CCK, CDK5R2, CEND1, CHD5, CHN1, CHRM1, CLIP3, CLSTN3, CNTNAP1, CPLX1, CPLX2, CPNE6, CRTC1, DDN, DIRAS1, DIRAS2,
DLG4, DLGAP1, DLGAP3, DNAJB2, DNAJC6, DNM1, DOCK3, EPB41L1, FAIM2, FAM131B, FAM163B, FBXL16, FBXO41, GABBR1, GABRA1, GABRD, GALNT17, GAS7, GDI1, GNAO1, GRIN1, HAPLN4, HCN2, HPCA, HPCAL4,
IDS, IGSF8, IQSEC2, IQSEC3, JPH3, KCNA2, KCNC1, KCNC3, KCNF1, KCNH3, KCNJ4, KCNJ9, KCNQ2, KCNS1, KCNT1, KIAA0513, KIF1A, KIF3C, KIF5A, KLC2, KNDC1, LGI3, LMTK3, LYNX1, MAP1A,
MAP3K10, MAPK8IP1, MAPK8IP2, MAPK8IP3, MAPRE3, MAPT, MGAT5B, MTURN, NAPB, NCDN, NCS1, NDRG2, NDRG4, NGEF, NPTX1, NPTXR, NRGN, NRXN2, NYAP1, OLFM1, PACSIN1, PAQR6, PCDHGC5, PDZD4, PHF24,
PHYHIP, PI4KA, PIP5K1C, PITPNM3, PKD1, PLEKHB1, PNMA8B, PPFIA3, PPFIA4, PPP2R2C, PPP3R1, PRKAR1B, PRKCZ, PRRT1, PSD, RAB3A, RAB6B, RAP1GAP, RAPGEF4, RASGRF1, RIMS3, RP5-1187M17.10, RPH3A, RUNDC3A, SCAMP5,
SCN1B, SCN2B, SEPTIN4, SEPTIN5, SLC12A5, SLC17A7, SLC1A2, SLC22A17, SLC25A23, SLC6A1, SLC6A17, SLC6A7, SLC8A2, SNAP25, SNAP91, SNCB, SNPH, SPRYD3, SPTAN1, SPTBN4, SRCIN1, STMN3, STX1A, STX1B, STXBP1,
SULT4A1, SV2A, SV2B, SYN1, SYN2, SYNGR1, SYP, SYT1, SYT7, TEF, THRA, TMEM151A, TMEM151B, TMEM59L, TMOD2, TOLLIP, TOM1L2, TPPP, TUBB4A, UNC13A, UNC5A, VAMP2, VSNL1, YWHAG, YWHAH
